GO0032793 positive regulation of creb transcription factor activity
Mus musculus, miEAA, miRWalk GO mature

microRNAs (14):
- mmu-miR-149-5p
- mmu-miR-150-5p
- mmu-miR-16-5p
- mmu-miR-181a-5p
- mmu-miR-20b-5p
- mmu-miR-223-3p
- mmu-miR-24-3p
- mmu-miR-30e-5p
- mmu-miR-340-5p
- mmu-miR-34b-5p
- mmu-miR-425-5p
- mmu-miR-758-3p
- mmu-miR-7b-5p
- mmu-miR-93-5p
